Organism: Homo sapiens
Source: miEAA, GO Annotations indirect mature

microRNAs (3):
- hsa-miR-484
- hsa-miR-744-5p
- hsa-miR-1180-3p

microRNA set: positive regulation of tongue muscle cell differentiation (GO:2001037)
